Organism: Danio rerio
Source: Gene Ontology annotations
Aspect: biological process
Evidence codes: IBA biological aspect of ancestor

Genes annotated directly (1):
- gad2 (glutamate decarboxylase 2): involved in, IBA

GO term: GABA shunt
The chemical reactions and pathways resulting in the formation of succinate from L-glutamate via gamma-aminobutyrate (GABA), bypassing two steps of the TCA cycle. It operates through the sequential conversion of glutamate to GABA by glutamate decarboxylase, transamination of GABA to succinic semialdehyde by GABA transaminase, and oxidation of succinic semialdehyde to succinate by succinate semialdehyde dehydrogenase.
Identifier: GO:0006540
Synonyms: 4-aminobutyrate shunt; gamma aminobutyrate shunt; gamma-aminobutyrate shunt; glutamate decarboxylation to succinate
Parent terms: is a succinate metabolic process; is a glutamate metabolic process; is a proteinogenic amino acid metabolic process
